Organism: Homo sapiens
Source: Harmonizome dataset DisGeNET Gene-Disease Associations
Set type: disease
Association: gene-disease associations curated from genetic association studies
Measurement: genetic association by data aggregation from genome-wide association and other genetic association studies

Genes (10):
- ACE2 (angiotensin converting enzyme 2)
- ALB (albumin)
- BCHE (butyrylcholinesterase)
- CRP (C-reactive protein)
- HMGB1 (high mobility group box 1)
- IL10 (interleukin 10)
- IL6 (interleukin 6)
- PRDX2 (peroxiredoxin 2)
- RBM8A (RNA binding motif protein 8A)
- SERPINE2 (serpin family E member 2)

Set: Postoperative Pneumonia
Link: https://www.disgenet.org/browser/0/1/0/C1279386
